GO term: positive regulation of secretory granule organization
Species: Mus musculus
Database: Gene Ontology annotations
Description: Any process that activates or increases the frequency, rate or extent of secretory granule organization.
Identifier: GO:1904411
Synonyms: positive regulation of secretory granule organisation; up regulation of secretory granule organisation; up regulation of secretory granule organization; up-regulation of secretory granule organisation; up-regulation of secretory granule organization; upregulation of secretory granule organisation
Parent terms: is a positive regulation of organelle organization; is a regulation of secretory granule organization
Regulates: positively regulates secretory granule organization
Aspect: biological process
Evidence codes: IEA electronic annotation; ISO sequence orthology

Genes annotated directly (2):
- Abcg1 (ATP binding cassette subfamily G member 1): involved in, ISO; IEA
- Osbp (oxysterol binding protein): involved in, ISO; IEA
